Organism: Schizosaccharomyces pombe
Source: PomBase single-locus phenotype annotations

Genes whose perturbation gives this phenotype (2):
- dnm1 (dynamin-related GTPase Dnm1): dnm1delta (deletion, microscopy) PMID:30649994
- mmb1 (mitochondrial microtubule binder Mmb1): mmb1delta (deletion, microscopy) PMID:30649994

Phenotype: decreased protein localization to cell tip during meiosis
A cell phenotype in which the localization of a protein to the cell tip is decreased during one or both meiotic nuclear divisions.
Identifier: FYPO:0006895
Synonyms: decreased protein localisation to cell tip during meiosis; decreased protein localization to cell end during meiosis; decreased protein localization to cell tip during meiotic nuclear division; reduced protein localization to cell tip during meiosis
Parent terms: is a abnormal protein localization during meiosis; is a abnormal protein localization to cell tip
